# Duchenne muscular dystrophy

Organism: Mus musculus
Source: Rat Genome Database disease ontology annotations
Evidence codes: IAGP association of genotype and phenotype; IEP expression pattern; IGI genetic interaction; IMP mutant phenotype; ISO sequence orthology

A muscular dystrophy that has material basis in X-linked mutations in the DMD gene found on the X chromosome. It is characterized by rapidly progressing muscle weakness and muscle atrophy initially involving the lower extremities and eventually affecting the whole body. It affects males whereas females can be carriers. The symptoms start before the age of six and may appear at infancy.

Genes annotated directly (16):
- Akap6 (A kinase anchor protein 6): IEP PMID:14511675
- Ccl2 (C-C motif chemokine ligand 2): ISO from CTD PMID:21641384
- Cd4 (CD4 antigen): ISO from CTD PMID:21641384
- Ctss (cathepsin S): IAGP from MouseDO
- Dag1 (dystroglycan 1): ISO PMID:11445638; ISO PMID:15833425; ISO PMID:7630355
- Dmd (dystrophin, muscular dystrophy): IAGP from MouseDO; IGI PMID:9288751; IMP PMID:22810924; 12 more | treatment, ISO PMID:24010700
- Itga7 (integrin alpha 7): treatment, ISO PMID:23319059
- Mmp9 (matrix metallopeptidase 9): treatment, IMP PMID:23977226
- Nos1 (nitric oxide synthase 1, neuronal): ISO PMID:9542584
- Pla2g6 (phospholipase A2, group VI): ISO PMID:22934738
- Postn (periostin, osteoblast specific factor): ISO from CTD PMID:21641384
- Stx1b (syntaxin 1B): IEP PMID:26604869
- Stxbp1 (syntaxin binding protein 1): IEP PMID:26604869
- Tgfb1 (transforming growth factor, beta 1): ISO from CTD PMID:21641384
- Timp2 (tissue inhibitor of metalloproteinase 2): ISO PMID:15616792
- Utrn (utrophin): IGI PMID:9288751; ISO from ClinVar PMID:25741868

Identifier: DOID:11723
Synonyms: childhood pseudohypertrophic muscular dystrophy; DMD; Duchenne and Becker muscular dystrophy; Duchenne-Becker muscular dystrophy; Duchenne type progressive muscular dystrophy; DYSTROPHINOPATHIES
Parent terms: is a X-linked recessive disease; is a muscular dystrophy
